Gene list: TG(18:3(9Z,12Z,15Z)/22:2(13Z,16Z)/22:6(4Z,7Z,10Z,13Z,16Z,19Z))
Species: Homo sapiens
Database: Harmonizome dataset HMDB Metabolites of Enzymes
Link: http://www.hmdb.ca/metabolites/HMDB55293
Set type: metabolite
Association: protein-metabolite associations by manual literature curation
Measurement: association by literature curation

Genes (34):
PLB1, PNPLA3, CETP, P4HB, MTTP, MGLL, CPT1A, MOGAT2, LIPC, SLC27A1, LPL, MOGAT1, DGAT1, DGAT2, LIPF, LIPG, MOGAT3, APOA1, APOE, APOB, PNLIPRP1, PNLIP, CPT1B, CES1, CD36,
LIPE, CEL, APOA5, APOC3, CPT2, PNLIPRP2, LIPA, PNPLA4, APOA4
